Organism: Xenopus laevis
Source: Gene Ontology annotations
Aspect: biological process
Evidence codes: ISS sequence or structural similarity

Genes annotated directly (1):
- tcf21.L (transcription factor 21 L homeolog): acts upstream of or within, ISS

GO term: roof of mouth development
The biological process whose specific outcome is the progression of the roof of the mouth from an initial condition to its mature state. This process begins with the formation of the structure and ends with the mature structure. The roof of the mouth is the partition that separates the nasal and oral cavities.
Identifier: GO:0060021
Synonyms: palatum development
Parent terms: is a animal gross anatomical part developmental process
